# MP_DECREASED_THIGMOTAXIS

Organism: Mus musculus
Source: MSigDB 2026.2.Mm, Mammalian Phenotype Ontology

less than average preference for staying at the perimeter walls of an open area or in an enclosed versus exposed area; may be used as an indicator of increased anxiety response

Members (267):
1700010I14Rik, Abca9, Abhd17b, Acadsb, Acox1, Adprm, Ajap1, Akr1c19, Aldoa, Anks1, Ano2, Antkmt, Ap3s2, Ap4e1, Arap3, Asf1a, Atp1b3, Atp2b3, Atp6v1b2, Bbs4, Bpifa2, Cacna1b, Camk2b, Cbr3, Ccr8,
Cdh11, Cdip1, Cep85l, Cep89, Cep95, Cers5, Chst10, Chst8, Clcn1, Cnot7, Cnp, Cnr1, Comt, Cops7a, Csf2rb, Csnk2a2, Cttn, Cxxc4, Cyb5d2, Cystm1, D5Ertd579e, Dagla, Dalrd3, Dapl1, Dcaf10,
Dcaf11, Defb1, Dennd1a, Dgkq, Dnajb3, Dock4, Dsc3, Dsg1c, Ecpas, Elfn1, Elfn2, Elmod1, Epb41l1, Epha3, Evi5l, Exph5, Fam168a, Fbxo28, Fcho1, Fgd5, Fgf10, Fgf12, Fndc9, Fscn1, Fubp1,
Fyco1, Fzd1, Gnb2, Gnb4, Gpr101, Grik3, Grp, Hirip3, Hjv, Hoga1, Hpdl, Igf2bp1, Ikzf4, Il1rl2, Il9r, Ilkap, Iqsec3, Irgm2, Irx1, Jak3, Kbtbd7, Kcnd3, Kcne1, Kcnf1, Kcnj3,
Kcnt1, Kdm3a, Keg1, Kif1b, Kif3b, Krtcap2, Lamtor4, Lcn2, Lemd3, Leprotl1, Lgi4, Lima1, Lmo1, Lpar6, Lrfn5, Lrit3, Lrrc15, Lrrc4b, Lrrtm1, M6pr, Macrod2, Mecp2, Metap1, Mettl23, Mettl5,
Milr1, Mmaa, Mplkip, Msx1, Myh1, Myo3a, Napb, Nars2, Nav2, Ncald, Ncf1, Ncoa2, Ndufv3, Nedd4, Negr1, Neil2, Ngfr, Nisch, Nod2, Nol4, Nos2, Nptn, Nr1d1, Nrsn1, Nsf,
Nsun5, Nucb1, Nup54, Ofcc1, Osbpl8, Otogl, Panx1, Pcdh18, Pcdh20, Pcif1, Pdcd6ip, Pdss2, Phf8, Pkia, Plin4, Plppr5, Pogz, Postn, Prep, Prkag2, Prpf6, Prr15l, Prss8, Psmc6, Ptms,
Ptp4a3, Pudp, Pxdn, Rab11fip3, Rab11fip4, Rab6b, Rap2b, Rasgef1b, Rassf10, Rer1, Rgp1, Rnf10, Rnf148, Rnf20, Robo1, Rsad2, Rsbn1l, Rundc3a, Sacm1l, Samd11, Sart1, Sbf1, Sbspon, Scamp5, Scg5,
Sdha, Sf3b3, Shisa4, Slc10a4, Slc22a3, Slc25a18, Slc26a10, Slc6a6, Slitrk2, Smg9, Snx6, Sox14, Sox18, Srp72, Ssu72, Strbp, Strc, Strn3, Strn4, Stx16, Stxbp5l, Syn3, Syncrip, Tbc1d30, Tbr1,
Tenm1, Tenm4, Tgds, Tiprl, Tmem151b, Tmem184b, Tmem201, Tmod2, Tmsb4x, Tnrc6b, Tomt, Tpgs2, Tppp, Trak2, Trim47, Trmt44, Try10, Tspan13, Tube1, Ube3a, Vldlr, Vps13c, Vrk1, Vti1a, Wdr64,
Wscd2, Xylt1, Zbtb12, Zbtb32, Zbtb43, Zbtb5, Zc3h7a, Zdhhc7, Zfhx2, Zfp212, Zfp42, Zfp512, Zfp60, Zfp710, Zfyve19, Zhx3, Zpld1

Exact source: MP:0020870
